positive regulation of cytokine production
Danio rerio, Gene Ontology annotations

Any process that activates or increases the frequency, rate or extent of production of a cytokine.

Identifier: GO:0001819
Synonyms: up regulation of cytokine production; up-regulation of cytokine production; upregulation of cytokine production
Parent terms: is a regulation of cytokine production; is a positive regulation of gene expression; is a positive regulation of multicellular organismal process
Regulates: positively regulates cytokine production
Child terms with annotated genes: positive regulation of cytokine production involved in immune response (1); positive regulation of vascular endothelial growth factor production (2); positive regulation of type I interferon production (6); positive regulation of chemokine production (1); positive regulation of interleukin-1 production (7); positive regulation of interleukin-17 production (1); positive regulation of interleukin-6 production (2); positive regulation of cytokine production involved in inflammatory response (4); positive regulation of tumor necrosis factor superfamily cytokine production (1)
Aspect: biological process
Evidence codes: IBA biological aspect of ancestor; IEA electronic annotation; ISS sequence or structural similarity

Genes annotated directly (6):
- nfam1 (NFAT activating protein with ITAM motif 1): involved in, IEA
- batf (basic leucine zipper ATF-like transcription factor): involved in, ISS
- il15l (interleukin 15, like): involved in, IBA
- kat2a (lysine acetyltransferase 2A): involved in, ISS
- scamp5a (secretory carrier membrane protein 5a): involved in, ISS
- fadd (Fas associated via death domain): involved in, IEA

Further genes annotated to more specific terms (23):
caspa, caspb, cgasa, gapdh, il17ra1a, il17rc, il17rel, mavs, mt2, nlrp1, opa1, panx1b, pknox2, pycard, sting1, stmp1, sulf2a, tirap, tlr8b, wu:fl23c11, zbtb16a, zbtb16b, zgc:153759
